Organism: Rattus norvegicus
Source: Rat Genome Database disease ontology annotations
Evidence codes: ISO sequence orthology

Genes annotated directly (3):
- Asxl3 (ASXL transcriptional regulator 3): ISO from ClinVar
- Aff2 (ALF transcription elongation factor 2): ISO from ClinVar
- Cacna1a (calcium voltage-gated channel subunit alpha1 A): ISO from ClinVar PMID:17576681

Disease: Broca Aphasia
An aphasia characterized by impairment of expressive LANGUAGE (speech, writing, signs) and relative preservation of receptive language abilities (i.e., comprehension). This condition is caused by lesions of the motor association cortex in the FRONTAL LOBE (BROCA AREA and adjacent cortical and white matter regions).
Identifier: DOID:9007738
Synonyms: Agrammatic Broca's Aphasia; Agrammatic Broca's Aphasias; Agrammatic Broca Aphasia; Agrammatic Broca Aphasias; Agrammatic Brocas Aphasia; Agrammatism
Parent terms: is a aphasia
